microRNA set: meiotic nuclear membrane microtubule tethering complex
Species: Homo sapiens
Database: miEAA, miRPathDB GO Cellular component mature

microRNAs (1):
hsa-miR-9-5p
